Gene list: histone deacetylase activity (GO:0004407)
Species: Caenorhabditis elegans
Database: WormEnrichr library GO Molecular Function GeneRIF
Set type: genes linked to the term through PubMed papers that mention both

Genes (12):
acn-1, sir-2.1, aak-2, utx-1, sir-2.4, daf-16, daf-12, lin-35, egl-4, mdt-15, ctbp-1, spr-1
